# protein catabolic process in the vacuole

Organism: Mus musculus
Source: Gene Ontology annotations
Aspect: biological process
Evidence codes: IMP mutant phenotype

The chemical reactions and pathways resulting in the breakdown of a protein in the vacuole, usually by the action of vacuolar proteases.

Genes annotated directly (1):
- Tcirg1 (T cell, immune regulator 1, ATPase, H+ transporting, lysosomal V0 protein A3): acts upstream of or within, IMP (has input Rhoa) PMID:23704209

Further genes annotated to more specific terms (20):
- Vma22 (vacuolar ATPase assembly factor VMA22)
- Sorl1 (sortilin-related receptor, LDLR class A repeats-containing)
- Dpp7 (dipeptidylpeptidase 7)
- Smurf2 (SMAD specific E3 ubiquitin protein ligase 2)
- Vps13a (vacuolar protein sorting 13A)
- Smurf1 (SMAD specific E3 ubiquitin protein ligase 1)
- Grn (granulin)
- Ap5z1 (adaptor-related protein complex 5, zeta 1 subunit)
- Lamp2 (lysosomal-associated membrane protein 2)
- Psap (prosaposin)
- Plbd1 (phospholipase B domain containing 1)
- Mfsd8 (major facilitator superfamily domain containing 8)
- Cln3 (CLN3 lysosomal/endosomal transmembrane protein, battenin)
- Slc17a9 (solute carrier family 17, member 9)
- Gba1 (glucosylceramidase beta 1)
- Ctsh (cathepsin H)
- Cst7 (cystatin F (leukocystatin))
- Tpp1 (tripeptidyl peptidase I)
- Vma12 (vacuolar ATPase assembly factor VMA12)
- Tmem106b (transmembrane protein 106B)

Identifier: GO:0007039
Parent terms: is a protein catabolic process
Child terms with annotated genes: lysosomal protein catabolic process (20)
